# beta-galactosidase activity

Organism: Danio rerio
Source: ZFIN single-gene phenotypes, by affected structure or process
Aspect: molecular function

Catalysis of the hydrolysis of terminal, non-reducing beta-D-galactose residues in beta-D-galactosides.

Genes whose perturbation gives this phenotype (1):
- pcgf1 (polycomb group ring finger 1): (increased occurrence) pcgf1<ul1/ul1> (TU) ZDB-PUB-160722-2

Identifier: GO:0004565
Parent terms: is a galactosidase activity
